microRNA set: NONHSAG033247
Species: Homo sapiens
Database: miEAA, NPInter precursor

microRNAs (1):
hsa-mir-6766
